# PMC10247733-41408 2023 863 MOESM2 ESM.pdf-282-MAP3K8 MAP3K8

Organism: Homo sapiens
Source: Enrichr library Rummagene kinases
Set type: gene sets mined from supplementary tables of open-access papers
Resource: https://rummagene.com/

Genes (40):
MAP3K9, MAP4, MAP4K1, MAP4K2, MAP4K3, MAP4K4, MAP4K5, MAP6, MAP6D1, MAP7, MAP7D1, MAP7D2, MAP7D3, MAP9, MAPK1, MAPK10, MAPK11, MAPK12, MAPK13, MAPK14, MAPK15, MAPK1IP1L, MAPK3, MAPK4, MAPK6,
MAPK7, MAPK8, MAPK8IP1, MAPK8IP2, MAPK8IP3, MAPK9, MAPKAP1, MAPKAPK2, MAPKAPK3, MAPKAPK5, MAPKBP1, MAPRE1, MAPRE2, MAPRE3, MAPT

Study: PMC10247733
